# translational initiation

Organism: Arabidopsis thaliana
Source: Gene Ontology annotations
Aspect: biological process
Evidence codes: IBA biological aspect of ancestor; IEA electronic annotation; IGI genetic interaction; IMP mutant phenotype; ISS sequence or structural similarity; TAS traceable author statement

The process preceding formation of the peptide bond between the first two amino acids of a protein. This includes the formation of a complex of the ribosome, mRNA or circRNA, and an initiation complex that contains the first aminoacyl-tRNA.

Genes annotated directly (11):
- PFL (Ribosomal protein S13/S18 family): acts upstream of or within, TAS PMID:7913892
- PAB6 (poly(A) binding protein 6): acts upstream of or within, TAS PMID:12586718
- AT1G34030 (Ribosomal protein S13/S18 family): acts upstream of or within, TAS PMID:7913892
- HCF173 (high chlorophyll fluorescence phenotype 173): acts upstream of or within, IMP PMID:17435084 | involved in, IMP PMID:23027666
- EIF3A (eukaryotic translation initiation factor 3A): acts upstream of or within, TAS PMID:11042177
- RPS18C (S18 ribosomal protein): acts upstream of or within, TAS PMID:7913892
- PAB2 (poly(A) binding protein 2): acts upstream of or within, ISS PMID:8029336
- PAB5 (poly(A)-binding protein 5): acts upstream of or within, IGI with SGD:S000000967 PMID:8776896
- FBR12 (Eukaryotic translation initiation factor 5A-1 (eIF-5A 1) protein): acts upstream of or within, IMP PMID:17513484
- AT3G46610 (Pentatricopeptide repeat (PPR-like) superfamily protein): involved in, IMP PMID:29891689; IBA
- EIF4A1 (eukaryotic translation initiation factor 4A1): acts upstream of or within, ISS PMID:1398145

Genes annotated directly: involved in, IBA (21):
EIF3E, AT2G40290, AT1G76720, AT5G25757, AT1G53880, AT5G25754, ABCE2, AT3G07300, AT1G76810, TIF3H1, AT5G44320, AT4G20980, eIFiso4G2, EIF4G, AT1G72340, AT2G27700, AT1G76820, EIF2 ALPHA, ABCE1, eIFiso4G1, EIF3K

Genes annotated directly: involved in, IEA (27):
- HCF244 (NAD(P)-binding Rossmann-fold superfamily protein)
- AT3G02270 (Trimeric LpxA-like enzyme)
- EIF4B1 (eukaryotic translation initiation factor 4B1)
- AT1G34360 (translation initiation factor 3 (IF-3) family protein)
- AT1G54290 (Translation initiation factor SUI1 family protein)
- EIF2 BETA (eukaryotic translation initiation factor 2 beta subunit)
- AT1G36730 (Translation initiation factor IF2/IF5)
- AT5G54760 (Translation initiation factor SUI1 family protein)
- AT3G07920 (Translation initiation factor IF2/IF5)
- AT2G40780 (Nucleic acid-binding, OB-fold-like protein)
- EIF3B-2 (eukaryotic translation initiation factor 3B-2)
- AT4G27130 (Translation initiation factor SUI1 family protein)
- EIF4B2 (eukaryotic initiation factor 4B2)
- AT4G38710 (glycine-rich protein)
- AT4G11160 (Translation initiation factor 2, small GTP-binding protein)
- AT5G54940 (Translation initiation factor SUI1 family protein)
- AT1G71350 (eukaryotic translation initiation factor SUI1 family protein)
- AT5G11900 (Translation initiation factor SUI1 family protein)
- AT1G77840 (Translation initiation factor IF2/IF5)
- AT4G18300 (Trimeric LpxA-like enzyme)
- eIF6A (Translation initiation factor IF6)
- AT1G11480 (eukaryotic translation initiation factor-like protein)
- pde194 (formyltransferase)
- eIF6B (Translation initiation factor IF6)
- AT2G34970 (Trimeric LpxA-like enzyme)
- AT5G01940 (eukaryotic translation initiation factor 2B family protein / eIF-2B family protein)
- AT1G49015 (DPP6 N-terminal domain-like protein)

Genes annotated directly: involved in, IEA; IBA (16):
- AT1G29550 (Eukaryotic initiation factor 4E protein)
- AT1G73180 (Eukaryotic translation initiation factor eIF2A family protein)
- AT2G04520 (Nucleic acid-binding, OB-fold-like protein)
- AT2G24060 (Translation initiation factor 3 protein)
- AT4G11175 (Nucleic acid-binding, OB-fold-like protein)
- AT4G30690 (Translation initiation factor 3 protein)
- AT5G35680 (Nucleic acid-binding, OB-fold-like protein)
- EIF2 (eukaryotic translation initiation factor 2)
- EIF3C (eukaryotic translation initiation factor 3C)
- EIF4E (eukaryotic translation initiation factor 4E)
- eIF4E3 (translation initiation factor)
- FUG1 (Translation initiation factor 2, small GTP-binding protein)
- LSP1 (Eukaryotic initiation factor 4E protein)
- NCBP (Putative cap-binding protein)
- TIF3B1 (translation initiation factor 3B1)
- TIF3C2 (eukaryotic translation initiation factor 3 subunit C2)

Further genes annotated to more specific terms (17):
- AT2G44070 (NagB/RpiA/CoA transferase-like superfamily protein)
- TRIP-1 (TGF-beta receptor interacting protein 1)
- AT1G66070 (Translation initiation factor eIF3 subunit)
- EIF3G2 (eukaryotic translation initiation factor 3G2)
- AT5G15610 (Proteasome component (PCI) domain protein)
- EIF4A-2 (eif4a-2)
- AT2G18720 (Translation elongation factor EF1A/initiation factor IF2gamma family protein)
- AT5G38640 (NagB/RpiA/CoA transferase-like superfamily protein)
- EIF2 GAMMA (eukaryotic translation initiation factor 2 gamma subunit)
- AT1G48970 (NagB/RpiA/CoA transferase-like superfamily protein)
- AT1G72730 (DEA(D/H)-box RNA helicase family protein)
- EIF3G1 (eukaryotic translation initiation factor 3G1)
- AT4G18330 (Translation elongation factor EF1A/initiation factor IF2gamma family protein)
- FHIT (FRAGILE HISTIDINE TRIAD)
- AT5G37475 (Translation initiation factor eIF3 subunit)
- AT2G46290 (Transducin/WD40 repeat-like superfamily protein)
- AT3G02200 (Proteasome component (PCI) domain protein)

Identifier: GO:0006413
Synonyms: translation initiation
Parent terms: is a metabolic process; part of translation
Child terms with annotated genes: cytoplasmic translational initiation (37); mitochondrial translational initiation (1)
